post-transcriptional regulation of gene expression
Caenorhabditis elegans, Gene Ontology annotations

Any process that modulates the frequency, rate or extent of gene expression after the production of an RNA transcript.

Identifier: GO:0010608
Synonyms: posttranscriptional regulation of gene expression
Parent terms: is a regulation of gene expression
Child terms with annotated genes: regulation of translation (99); post-transcriptional gene silencing (74); regulation of RNA stability (70)
Aspect: biological process
Evidence codes: IBA biological aspect of ancestor; IDA direct assay; IEA electronic annotation; IGI genetic interaction; IMP mutant phenotype

Genes annotated directly (6):
- cdk-2 (Cyclin-dependent kinase 2;cyclin-dependent kinase): involved in, IGI with fbf-1 PMID:21455289; IMP PMID:21455289
- cye-1 (G1/S-specific cyclin-E): involved in, IGI with fbf-1 PMID:21455289; IMP PMID:21455289
- fbf-1 (Fem-3 mRNA-binding factor 1): involved in, IGI with cye-1 PMID:21455289; IGI with cdk-2 PMID:21455289; IBA
- gld-1 (Female germline-specific tumor suppressor gld-1): involved in, IGI with gld-2 (has input lag-1) PMID:32196486
- glp-1 (glp-1/Notch intracellular domain): involved in, IMP (has input lag-1) PMID:32196486
- mett-10 (U6 small nuclear RNA (adenine-(43)-N(6))-methyltransferase): involved in, IDA PMID:33930289; IBA

Genes annotated directly: involved in, IBA (9):
- puf-5 (Pumilio domain-containing protein 5)
- rnp-9 (RRM domain-containing protein)
- sup-26 (RRM domain-containing protein)
- exc-7 (RRM domain-containing protein)
- pab-1 (Polyadenylate-binding protein)
- T07F10.3 (RRM domain-containing protein)
- puf-7 (Pumilio domain-containing protein 7)
- pab-2 (Polyadenylate-binding protein)
- puf-6 (Pumilio domain-containing protein 6)

Genes annotated directly: involved in, IBA; IEA (5):
puf-8 fbf-2 puf-11 puf-9 puf-3

Further genes annotated to more specific terms (206):
sid-3 ZK512.4 rack-1 wago-10 wago-4 ife-2 mrpl-13 mir-359 dcap-2 smg-2 mex-1 pmk-3 impt-1 puf-12 mir-77 C23G10.2 nos-1 gcn-1 oma-2 moe-3 mrpl-1 mxt-1 usip-1 pup-2 mex-3
rde-8 ncbp-2 ncl-1 gla-3 F44A2.5 daz-1 mir-81 C35D6.4 fib-1 mrpl-4 mir-244 gld-3 nos-2 ccch-5 ccr-4 haf-2 eif-3.B ntl-9 secs-1 mir-255 Y116A8C.19 let-363 ccch-2 let-711 gcn-2
alg-2 Y116A8C.20 drh-1 mir-251 smg-4 mir-46 rpl-5 nyn-3 pie-1 msi-1 D1007.20 alg-5 pde-12 mak-2 nsun-1 nrde-3 mps-1 ergo-1 T09B4.14 wago-1 cid-1 wht-1 nck-1 disl-2 mut-14
oma-1 prg-1 unc-62 mir-86 sago-2 rpl-13A sid-2 efsc-1 imph-1 mir-242 haf-6 Y59E9AR.2 tent-5 Y51H4A.13 mut-7 sid-5 mex-6 mir-62 mex-5 panl-2 smg-5 larp-5 mma-1 zyg-1 acr-2
Y59E9AR.8 egc-2 lin-41 alg-1 pos-1 ZC190.4 cpb-2 abcf-3 ifet-1 hrde-1 eif-3.G ruvb-1 ntl-2.1 Y43B11AR.3 wago-5 dcs-1 mir-788 F54B8.4 ego-1 zfp-1 ain-1 rde-2 sago-1 pgp-4 jmjd-4
ZK1236.1 cpb-1 eri-1 F38C2.7 gfl-1 mir-53 patr-1 Y24D9B.1 mrp-1 tiar-2 mir-79 tsn-1 taco-1 tiar-1 haf-9 rde-1 eif-6 panl-3 ntl-4 efk-1 elb-1 smg-6 ccf-1 F43E2.1 nrde-1
Y43F8C.11 alg-4 mut-16 nos-3 ncbp-1 mir-254 mir-35 rpm-1 ntl-3 rege-1 gyf-1 dap-1 ain-2 Y60A9.3 alg-3 ntl-2.2 pha-4 nrde-2 Y38E10A.8 metl-5 ppw-2 ppw-1 pek-1 ntl-11 nrde-4
ssb-1 cpb-3 parn-1 egl-45 F43H9.3 lsm-1 abt-1 csr-1 ZK1010.2 fog-2 C17G10.1 metl-18 pgp-11 sid-1 rde-4 sut-2 fask-1 dlk-1 K08D12.3 meic-1 eif-3.K drh-3 rde-3 cgh-1 dct-13
gls-1 gex-2 mir-60 ccch-1 rle-1 larp-1
